# PD195210

Organism: Homo sapiens
Source: Probes & Drugs

Targets (4):
- FGFR2 (fibroblast growth factor receptor 2): inhibitor; covalent; cellular pActivity 7.95
- FGFR3 (fibroblast growth factor receptor 3): cellular pActivity 7.34
- FGFR4 (fibroblast growth factor receptor 4): cellular pActivity 6.36
- FGFR1 (fibroblast growth factor receptor 1): cellular pActivity 7.6
